Signature: Ovarian_Yoshihara09_10genes_ValidationSet
Species: Homo sapiens
Database: GeneSigDB
Description: Univariable Cox's proportional hazards model analysis of expression levels of five genes for progression-free survival and overall survival in patients with advanced stage serous ovarian cancers. Validation Set ACTA2 actin  alpha 2  smooth muscle  aorta
ACTB actin  beta
bHLH basic helix-loop-helix
BRCA1 breast cancer 1  early onset
CA125 carbohydrate antigen 125
CDH1 cadherin 1
COL16A1 collagen  type XVI  alpha 1
coph cophenetic correlation coefficient
Cy3 cyamine 3-CTP
FN1 fibronectin 1
GO gene ontology
IPA Ingenuity Pathway Analysis
LTBP2 latent transforming growth factor beta binding protein 2
NMF non-negative matrix factorization
SNAI1 snail homolog 1
TBP TATA box binding protein
TP53 Tumor Protein p53
VIM vimentin
ZEB2 zinc finger E-box binding homeobox 2
Tissue: Ovarian
Study organism: Human
Platform: Agilent_Human1Av2
Source paper: PMID 19486012, Table2b1

Genes (5):
- ZEB2 (zinc finger E-box binding homeobox 2)
- ACTA2 (actin alpha 2, smooth muscle)
- COL16A1 (collagen type XVI alpha 1 chain)
- LTBP2 (latent transforming growth factor beta binding protein 2)
- CDH1 (cadherin 1)
